Set: PMC3135880__F5
Species: Homo sapiens
Database: Harmonizome dataset PFOCR Pathway Figure Associations 2024
Description: Survival and proliferative effects of Dilong extract on RSC96 Schwann cell (Pathway Figure Optical Character Recognition, )
Study: PMC3135880
Link: https://pfocr.wikipathways.org/figures/PMC3135880__F5.html
Set type: pathway
Association: protein-pathway associations extracted from figures in published literature
Measurement: association by literature curation

Genes (11):
PLG, NGF, CCND1, CAT, PCNA, IGF1R, ICAM1, GDNF, BDNF, IGF1, CA1
